GO term: complement component C1q complex binding
Species: Mus musculus
Database: Gene Ontology annotations
Description: Binding to a C1q complex, a component of the classical complement cascade.
Identifier: GO:0001849
Parent terms: is a opsonin binding; is a complement binding; is a protein-containing complex binding
Aspect: molecular function
Evidence codes: IBA biological aspect of ancestor; IEA electronic annotation; ISO sequence orthology; ISS sequence or structural similarity

Genes annotated directly (11):
- Cd93 (CD93 antigen): enables, IEA; ISO
- Crp (C-reactive protein, pentraxin-related): enables, IBA; IEA; ISO
- Mptx1 (mucosal pentraxin 1): enables, IBA
- Mptx2 (mucosal pentraxin 2): enables, IBA
- Ptx3 (pentraxin related gene): enables, IBA; IEA; ISO
- C4a (complement C4A): enables, ISO
- Megf10 (multiple EGF-like-domains 10): enables, IEA; ISO PMID:27170117
- Calr (calreticulin): enables, IEA; ISO
- Apcs (amyloid P component, serum): enables, IBA; IEA; ISO
- C1qbp (complement component 1, q subcomponent binding protein): enables, ISS; ISO
- C4b (complement C4B): enables, ISO
